# sleep apnea

Organism: Mus musculus
Source: Alliance of Genome Resources disease annotations
Evidence codes: IEA electronic annotation

A sleep disorder characterized by repeated cessation and commencing of breathing that repeatedly disrupts sleep.

Associated genes (11):
- Lepr (leptin receptor): marker via orthology, IEA based on LEPR (Hsa)
- S100b (S100 protein, beta polypeptide, neural): marker via orthology, IEA based on S100b (Rno)
- Ins2 (insulin II): implicated via orthology, IEA based on INS (Hsa)
- Serpine1 (serine (or cysteine) peptidase inhibitor, clade E, member 1): marker via orthology, IEA based on SERPINE1 (Hsa)
- Adipoq (adiponectin, C1Q and collagen domain containing): marker via orthology, IEA based on ADIPOQ (Hsa)
- Ins1 (insulin I): implicated via orthology, IEA based on INS (Hsa)
- Tbp (TATA box binding protein): marker via orthology, IEA based on TBP (Hsa)
- Tph2 (tryptophan hydroxylase 2): implicated via orthology, IEA based on Tph2 (Rno)
- Il18 (interleukin 18): implicated via orthology, IEA based on IL18 (Hsa)
- Il6ra (interleukin 6 receptor, alpha): marker via orthology, IEA based on IL6R (Hsa)
- Slc9a3 (solute carrier family 9 (sodium/hydrogen exchanger), member 3): marker via orthology, IEA based on Slc9a3 (Rno)

Further genes annotated to more specific terms (64):
- Hmox1 (heme oxygenase 1)
- Ltc4s (leukotriene C4 synthase)
- Lbx1 (ladybird homeobox 1)
- Nos3 (nitric oxide synthase 3, endothelial cell)
- Ghrh (growth hormone releasing hormone)
- Adora1 (adenosine A1 receptor)
- Edn1 (endothelin 1)
- Lep (leptin)
- Pla2g7 (phospholipase A2, group VII (platelet-activating factor acetylhydrolase, plasma))
- Ghsr (growth hormone secretagogue receptor)
- Ccl5 (C-C motif chemokine ligand 5)
- Bmp7 (bone morphogenetic protein 7)
- Ntrk1 (neurotrophic tyrosine kinase, receptor, type 1)
- Hbb-b2 (hemoglobin, beta adult minor chain)
- Il10 (interleukin 10)
- Abcb1b (ATP-binding cassette, sub-family B member 1B)
- Hbb-b1 (hemoglobin, beta adult major chain)
- Lbp (lipopolysaccharide binding protein)
- Il6 (interleukin 6)
- Nos2 (nitric oxide synthase 2, inducible)
- Hp (haptoglobin)
- Ccl2 (C-C motif chemokine ligand 2)
- Vdr (vitamin D (1,25-dihydroxyvitamin D3) receptor)
- Cysltr1 (cysteinyl leukotriene receptor 1)
- Il1rl1 (interleukin 1 receptor-like 1)
- Hbb-bs (hemoglobin, beta adult s chain)
- Tnf (tumor necrosis factor)
- Rela (Rela proto-oncogene, NFKB subunit)
- Ccl12 (C-C motif chemokine ligand 12)
- Muc1 (mucin 1, transmembrane)
- Ngf (nerve growth factor)
- Mmp9 (matrix metallopeptidase 9)
- Sftpb (surfactant associated protein B)
- Ghrl (ghrelin)
- App (amyloid beta precursor protein)
- Tlx3 (T cell leukemia, homeobox 3)
- Cysltr2 (cysteinyl leukotriene receptor 2)
- Phox2b (paired-like homeobox 2b)
- Hbb-bt (hemoglobin, beta adult t chain)
- Ptx3 (pentraxin related gene)
- Hbb-bh2 (hemoglobin beta, bh2)
- Tardbp (TAR DNA binding protein)
- Nr3c1 (nuclear receptor subfamily 3, group C, member 1)
- Hcrt (hypocretin)
- Crp (C-reactive protein, pentraxin-related)
- Myo1h (myosin 1H)
- Ctss (cathepsin S)
- Gc (vitamin D binding protein)
- Adrb1 (adrenergic receptor, beta 1)
- Ednra (endothelin receptor type A)
- Cxcl5 (C-X-C motif chemokine ligand 5)
- Nrg1 (neuregulin 1)
- Slc6a4 (solute carrier family 6 (neurotransmitter transporter, serotonin), member 4)
- Cyba (cytochrome b-245, alpha polypeptide)
- Bdnf (brain derived neurotrophic factor)
- Ptgs2 (prostaglandin-endoperoxide synthase 2)
- Ace (angiotensin I converting enzyme)
- Icam1 (intercellular adhesion molecule 1)
- Mapt (microtubule-associated protein tau)
- Tnfrsf1a (tumor necrosis factor receptor superfamily, member 1a)
- Tacr1 (tachykinin receptor 1)
- Tac1 (tachykinin 1)
- Il1b (interleukin 1 beta)
- Il33 (interleukin 33)

Identifier: DOID:0050847
Synonyms: hypersomnia with periodic respiration; sleep apneas; sleep apnea syndrome; sleep disordered breathing; sleep hypopnea
Parent terms: is a Intrinsic Sleep Disorders; is a Apnea
Child terms with annotated genes: obstructive sleep apnea (60); central sleep apnea (8)
